cataract 23
Danio rerio, Alliance of Genome Resources disease annotations

A cataract that has material basis in heterozygous mutation in the crystallin beta-A4 gene (CRYBA4) on chromosome 22q12.

Identifier: DOID:0110271
Synonyms: cataract 23, multiple types; cataract 23, multiple types, with or without microcornea; CTRCT23; lamellar cataract 23
Parent terms: is a cataract
Evidence codes: IEA electronic annotation

Associated genes (1):
- cryba4 (crystallin, beta A4): implicated via orthology, IEA based on CRYBA4 (Hsa)
